Organism: Saccharomyces cerevisiae S288C
Source: Gene Ontology annotations
Aspect: biological process
Evidence codes: IBA biological aspect of ancestor; IDA direct assay; IGI genetic interaction; IMP mutant phenotype

Genes annotated directly (2):
- HPT1 (hypoxanthine phosphoribosyltransferase): involved in, IGI with GUA1 PMID:20980241; IMP PMID:20980241; IDA PMID:7035445; IBA
- XPT1 (xanthine phosphoribosyltransferase): involved in, IBA

GO term: GMP salvage
Any process which produces guanosine monophosphate from derivatives of it, without de novo synthesis.
Identifier: GO:0032263
Parent terms: is a GMP biosynthetic process; is a purine ribonucleotide salvage
